# MOTRETINIDE

Organism: Homo sapiens
Source: Probes & Drugs

Targets (9):
- ESR1 (estrogen receptor 1): biochemical pActivity 4.78
- OPRM1 (opioid receptor mu 1): biochemical pActivity 4.55
- ADORA3 (adenosine A3 receptor): biochemical pActivity 5.65
- CHRM1 (cholinergic receptor muscarinic 1): cellular pActivity 4.78
- KCNH2 (potassium voltage-gated channel subfamily H member 2): biochemical pActivity 5.24
- PTGS1 (prostaglandin-endoperoxide synthase 1): biochemical pActivity 5.04
- SLC6A2 (solute carrier family 6 member 2): biochemical pActivity 4.62
- SLC6A4 (solute carrier family 6 member 4): biochemical pActivity 4.55
- PGR (progesterone receptor): biochemical pActivity 6.03
